Organism: Danio rerio
Source: Alliance of Genome Resources disease annotations
Evidence codes: IEA electronic annotation

Associated genes (1):
- hsf2bp (heat shock transcription factor 2 binding protein): implicated via orthology, IEA based on HSF2BP (Hsa), Hsf2bp (Mmu)

Disease: primary ovarian insufficiency 19
A primary ovarian insufficiency characterized by irregular menses that cease in the third decade of life that has material basis in homozygous or compound heterozygous mutation in the HSF2BP gene on chromosome 21q22.
Identifier: DOID:0112278
Synonyms: POF19; POI19; premature ovarian failure 19
Parent terms: is a autosomal recessive disease; is a primary ovarian insufficiency
